GO term: DNA ligase activity
Species: Bos taurus
Database: Gene Ontology annotations
Description: Catalysis of the formation of a phosphodiester bond between the 3'-hydroxyl group at the end of one DNA chain and the 5'-phosphate group at the end of another. This reaction requires an energy source such as ATP or NAD+.
Identifier: GO:0003909
Parent terms: is a ligase activity, forming phosphoric ester bonds; is a catalytic activity, acting on DNA
Child terms with annotated genes: DNA ligase (ATP) activity (3)
Aspect: molecular function
Evidence codes: IEA electronic annotation

Genes annotated directly (3):
- LIG1 (DNA ligase 1): enables, IEA
- LIG3 (DNA ligase 3): enables, IEA
- LIG4 (DNA ligase 4): enables, IEA
